Gene set: deviation of the 5th finger
Species: Homo sapiens
Database: Harmonizome dataset HPO Gene-Disease Associations
Description: Displacement of the 5th finger from its normal position. (Human Phenotype Ontology, HP_0009179)
Link: http://compbio.charite.de/hpoweb/showterm?id=HP:0009179
Set type: phenotype
Association: gene-phenotype associations by mapping disease genes to disease phenotypes
Measurement: association by data aggregation

Genes (193):
ACVR1, SKI, GATA5, SRCAP, YWHAE, HOXD13, TRPS1, GDF5, SLCO5A1, GATA6, KCNAB2, FLII, C12orf57, PTH1R, CUL7, LIMK1, CCNQ, WDR19, GJA1, ERCC4, RAF1, COL11A1, NIPBL, VPS13B, HDAC8,
EIF4A3, TWIST1, FANCD2, RBBP8, BRAF, ATRX, ROR2, RAI1, FGFR2, CRKL, CNTN4, SLC26A2, PRDM16, MAPK1, STUB1, NRAS, TP63, SHH, TBX15, FANCE, SLC2A10, AKT1, PIK3R1, TBX4, SMC1A,
CHD7, GPC4, BMP4, HOXA11, BMP2, ORC4, BUB1, EBP, RNU4ATAC, FGF10, PIEZO2, KCNJ2, GABRD, XYLT1, TBX2, CDT1, PNPLA6, EFNB1, DPAGT1, HIC1, SIX6, RIT1, ESCO2, SLX4, CHST3,
FNBP4, HMGA2, SEMA3E, PCNT, CD96, ATRIP, TBX1, FANCM, PAFAH1B1, CRBN, IHH, CANT1, GPC3, LMX1B, PALB2, NOG, SIM1, BCOR, A2ML1, ARID1B, MASP1, LMBR1, CEP152, CPAP, RAD51C,
BCR, EVC, FANCB, GTF2IRD1, ZC4H2, CITED2, NKX2-5, BRCA2, ORC6, RBM8A, FANCG, TRPV4, SHOX, FANCL, CHRNA7, RNF216, WDR35, FANCC, LEMD3, BLM, KAT6B, CCDC8, MBD5, LIG4, SULF1,
SATB2, NAA10, GDF1, FANCF, RAD21, OBSL1, UBR1, BPNT2, CDC6, PTEN, BUB1B, WNT5A, SMC3, L1CAM, PIGL, ATR, ZFPM2, AMER1, BMPR1B, KIF7, JAG1, FLNB, BAZ1B, SOS1, FANCI,
HDAC4, IFT43, HOXA13, CREBBP, CEP57, FANCA, SALL1, FGFR3, RAB18, SH3PXD2B, CHL1, TFAP2B, NSUN2, ELN, BUB3, ORC1, GTF2I, PTPN11, SMOC1, IFT122, EMG1, RAB23, RB1, WNT7A, TBL2,
KPTN, GATA4, KRAS, RFC2, FGD1, TFAP2A, BRIP1, SHANK3, OFD1, PITX1, PQBP1, GJA5, SCARF2, EVC2, H19, CLIP2, B3GLCT, KMT2A
